GO term: O-fucosylpeptide 3-beta-N-acetylglucosaminyltransferase activity
Species: Canis lupus familiaris
Database: Gene Ontology annotations
Description: Catalysis of the transfer of a beta-D-GlcNAc residue from UDP-D-GlcNAc to the fucose residue of a fucosylated protein acceptor.
Identifier: GO:0033829
Parent terms: is a acetylglucosaminyltransferase activity
Aspect: molecular function
Evidence codes: IBA biological aspect of ancestor; IEA electronic annotation

Genes annotated directly (3):
- RFNG (RFNG O-fucosylpeptide 3-beta-N-acetylglucosaminyltransferase): enables, IEA; IBA
- LFNG (LFNG O-fucosylpeptide 3-beta-N-acetylglucosaminyltransferase): enables, IEA; IBA
- MFNG (MFNG O-fucosylpeptide 3-beta-N-acetylglucosaminyltransferase): enables, IEA
